Endometrial Diseases
Homo sapiens, DisGeNET, all sources

UMLS: C1720816
Class: Disease or Syndrome

Score 0.3 or more (1):
CGA

Score below 0.1, mostly text-mined (16):
CALD1, CLU, CTNNB1, CYP19A1, ESR1, ESR2, L1CAM, MMP2, PGR, RPL36A, CXCL12, CXCR4, ABCC4, CHEK2, ERRFI1, ACKR3
